negative regulation of cell migration (GO:0030336)
Caenorhabditis elegans, WormEnrichr library GO Biological Process AutoRIF

Set type: genes linked to the term through PubMed papers that mention both

Genes (32):
- abl-1 (F-actin binding domain-containing protein;Tyrosine-protein kinase;Tyrosine-protein kinase abl-1)
- ced-10 (Ras-related protein ced-10)
- daf-16 (Forkhead box protein O)
- egl-17 (uncharacterized protein)
- egl-43 (Zinc finger protein egl-43)
- F46C5.9 (WD_REPEATS_REGION domain-containing protein)
- fos-1 (Transcription factor fos-1)
- gap-1 (C2 domain-containing protein;GTPase Activating Protein family;Ras GTPase-activating protein gap-1)
- gap-2 (Ras GTPase-activating protein gap-2)
- gap-3 (Ras-GAP domain-containing protein;SH2 domain-containing protein)
- gck-1 (Germinal center kinase 1;non-specific serine/threonine protein kinase)
- hlh-12 (Helix-loop-helix protein hlh-12)
- ina-1 (Integrin alpha ina-1)
- let-60 (Ras protein let-60)
- mig-15 (Serine/threonine-protein kinase mig-15)
- mig-2 (Ras-related C3 botulinum toxin substrate 1;Signal recognition particle protein)
- mig-38 (Abnormal cell migration protein 38)
- mom-5 (Protein mom-5)
- mpk-1 (Mitogen-activated protein kinase mpk-1)
- nck-1 (NCK (Non-Catalytic region of tyrosine Kinase) adaptor protein family)
- ocr-2 (Ion transport domain-containing protein)
- osm-9 (Ion transport domain-containing protein)
- pac-1 (GTPase-activating protein pac-1;PH domain-containing protein;Rho-GAP domain-containing protein)
- rde-4 (DRBM domain-containing protein)
- sem-4 (Spalt-like protein sem-4)
- tln-1 (FERM domain-containing protein;I/LWEQ domain-containing protein;Talin central domain-containing protein)
- unc-5 (Netrin receptor unc-5)
- unc-52 (Basement membrane proteoglycan;Basement membrane-specific heparan sulfate proteoglycan core protein;Ig-like domain-containing protein)
- unc-53 (Adapter protein unc-53;Calponin-homology (CH) domain-containing protein)
- unc-6 (Netrin unc-6)
- unc-73 (CRAL-TRIO domain-containing protein;DH domain-containing protein;Rho guanine nucleotide exchange factor 26;Triple functional domain protein)
- unc-97 (LIM domain-containing protein unc-97)
